GO term: negative regulation of glial cell migration
Species: Macaca mulatta
Database: Gene Ontology annotations
Description: Any process that stops, prevents or reduces the frequency, rate or extent of glial cell migration.
Identifier: GO:1903976
Synonyms: down regulation of glia cell migration; down regulation of glial cell migration; down-regulation of glia cell migration; down-regulation of glial cell migration; downregulation of glia cell migration; downregulation of glial cell migration
Parent terms: is a negative regulation of cell migration; is a regulation of glial cell migration
Regulates: negatively regulates glial cell migration
Child terms with annotated genes: negative regulation of microglial cell migration (1)
Aspect: biological process
Evidence codes: IEA electronic annotation

Genes annotated directly (1):
- ATP1B2 (ATPase Na+/K+ transporting subunit beta 2): involved in, IEA

Further genes annotated to more specific terms (1):
- STAP1 (signal transducing adaptor family member 1)
